microRNA set: ACUCCGG
Species: Gallus gallus
Database: miEAA, miRBase Seed family mature

microRNAs (1):
- gga-miR-205c-3p
